Organism: Homo sapiens
Source: DisGeNET, all sources
Class: Neoplastic Process

Score 0.1 to 0.3 (1):
IDH1

Score below 0.1, mostly text-mined (28):
- IDH2 (isocitrate dehydrogenase (NADP(+)) 2)
- CDKN2A (cyclin dependent kinase inhibitor 2A)
- EGFR (epidermal growth factor receptor)
- TP53 (tumor protein p53)
- MSH6 (mutS homolog 6)
- BCL2 (BCL2 apoptosis regulator)
- CASP3 (caspase 3)
- COX8A (cytochrome c oxidase subunit 8A)
- GFAP (glial fibrillary acidic protein)
- IGFBP2 (insulin like growth factor binding protein 2)
- KIT (KIT proto-oncogene, receptor tyrosine kinase)
- STMN1 (stathmin 1)
- MCM6 (minichromosome maintenance complex component 6)
- MDM4 (MDM4 regulator of p53)
- MGMT (O-6-methylguanine-DNA methyltransferase)
- MSH2 (mutS homolog 2)
- NOS1 (nitric oxide synthase 1)
- NOS2 (nitric oxide synthase 2)
- PDGFB (platelet derived growth factor subunit B)
- PDGFRA (platelet derived growth factor receptor alpha)
- POLA1 (DNA polymerase alpha 1, catalytic subunit)
- PTEN (phosphatase and tensin homolog)
- SST (somatostatin)
- TCF12 (transcription factor 12)
- CCNO (cyclin O)
- APTX (aprataxin)
- CHPT1 (choline phosphotransferase 1)
- DHDDS (dehydrodolichyl diphosphate synthase subunit)

Disease: Childhood Anaplastic Oligodendroglioma
UMLS: C1332943
